Prosthecochloris aestuarii DSM 271: curated Gene Ontology annotations
Source: UniProt-GOA
Evidence codes: ISS sequence or structural similarity

cytoplasm (cellular component, GO:0005737)
- pdxA (4-hydroxythreonine-4-phosphate dehydrogenase): located in, ISS

4-hydroxythreonine-4-phosphate dehydrogenase activity (molecular function, GO:0050570)
- pdxA: enables, ISS
